Organism: Homo sapiens
Source: miEAA, miRTarBase mature

microRNAs (22):
- hsa-miR-6824-3p
- hsa-miR-5706
- hsa-miR-526b-5p
- hsa-miR-326
- hsa-miR-6764-3p
- hsa-miR-518c-5p
- hsa-miR-4433b-3p
- hsa-miR-3191-5p
- hsa-miR-6858-5p
- hsa-miR-4711-3p
- hsa-miR-593-3p
- hsa-miR-4764-5p
- hsa-miR-4689
- hsa-miR-1224-5p
- hsa-miR-4782-5p
- hsa-miR-378j
- hsa-miR-3915
- hsa-miR-3150b-3p
- hsa-miR-431-5p
- hsa-miR-330-5p
- hsa-miR-4784
- hsa-miR-6839-5p

microRNA set: IHH
